Organism: Mus musculus
Source: CellMarker 2.0
Tissue: Primary visual cortex
Condition: normal

Marker genes (10):
- Astn2 (astrotactin 2): experiment (PMID 35063073)
- Ccbe1 (collagen and calcium binding EGF domains 1): experiment (PMID 35063073)
- Cdh13 (cadherin 13): experiment (PMID 35063073)
- Chrm2 (cholinergic receptor, muscarinic 2, cardiac): experiment (PMID 35063073)
- Cntn5 (contactin 5): experiment (PMID 35063073)
- Cux2 (cut-like homeobox 2): experiment (PMID 35063073)
- Grm1 (glutamate receptor, metabotropic 1): experiment (PMID 35063073)
- Kcnh5 (potassium voltage-gated channel, subfamily H (eag-related), member 5): experiment (PMID 35063073)
- Mdga1 (MAM domain containing glycosylphosphatidylinositol anchor 1): experiment (PMID 35063073)
- Trpc6 (transient receptor potential cation channel, subfamily C, member 6): experiment (PMID 35063073)

Cell type: Upper layer 2 cell, Primary visual cortex
Papers: Vision-dependent specification of cell types and function in the developing cortex. Cell 2022 (PMID 35063073)
